# transcription initiation-coupled chromatin remodeling

Organism: Danio rerio
Source: Gene Ontology annotations
Aspect: biological process
Evidence codes: ISS sequence or structural similarity

An epigenetic mechanism of regulation of gene expression that involves chromatin remodeling to capacitate gene expression by either modifying the chromatin fiber, the nucleosomal histones, or the DNA.

Genes annotated directly (1):
- phf2 (PHD finger protein 2): involved in, ISS

Further genes annotated to more specific terms (1):
- apex1 (apurinic/apyrimidinic endodeoxyribonuclease 1)

Identifier: GO:0045815
Synonyms: chromatin-mediated maintenance of transcription; epigenetic maintenance of chromatin in transcription-competent conformation; maintenance of chromatin in transcription-competent conformation; transciptional initiation-coupled chromatin remodeling; transcription initiation coupled chromatin remodeling; transcription initiation coupled chromatin remodelling
Parent terms: is a positive regulation of gene expression, epigenetic; part of transcription initiation at RNA polymerase II promoter
Child terms with annotated genes: positive regulation of gene expression via chromosomal CpG island demethylation (1)
